Kinase: CDK19 (cyclin dependent kinase 19)
Species: Homo sapiens
Database: KEA3, GTEx.coexp library
Content: genes co-expressed with the kinase across GTEx samples

Co-expressed genes (300):
ZCCHC24, ZNF536, SIRT2, ZBED11, HDAC2-AS2, DIPK1C, OLIG1, CADM2, NIFK-AS1, LLGL1, ZFYVE16, HDHD2, SOX8, MAGI2, JAKMIP2, FAHD2CP, B3GAT1, KCNK10, OPALIN, MAP4K4, MTCL3, NLGN3, DBNDD2, CLIP2, SEPTIN8,
ST18, ABCA2, FAM171A1, SPAST, PSG8-AS1, KIF6, ITPK1, FAM149B1, PANTR1, ADARB2, MTSS2, SLC24A2, YWHAE, APLP1, GDF11, DENND5A, CARNS1, MBP, RNF220, PAQR4, AGAP1, LINC00463, SPECC1, CERCAM, SLITRK2,
LACC1, DPYSL5, S100B, MDGA2, WNK1, ANLN, GAL3ST1, ZNF664, NCAM2, TMEM151A, KIAA0930, ULK2, CNP, CCDC88A, PXK, FOXO4, SERINC1, SOX2, CNDP1, PIP4K2A, CLDND1, ENHO, TMEM229A, SPOCK3, PCDH9,
ATAT1, DSCAML1, CHADL, ASPA, CCP110, SEC14L5, ZEB2, CTTNBP2, ABHD17B, RAB11FIP4, VXN, LINC01792, EPN2, SYNJ2, LHPP, TRIM2, SEPTIN4, COBL, MAG, RAP1GDS1, PAAF1, PLEKHB1, KLHL2, FAM107A, TNR,
SH3TC2, POGK, KIF5C, GMFB, ADORA1, KCNJ9, PEX5L, TTYH2, SEPTIN7, FAM168A, LPAR1, LINC00639, CDH20, AGPAT4, CEP97, LINC01608, MT3, TBCB, SYT11, ERBIN, BAALC, MOG, NIPA1, MMD2, LDLRAD4,
ASPHD1, LINC00609, HCN2, RASSF2, SLAIN1, CNTN2, EVI5L, VSTM2B, PSME3IP1, SCD5, EVI2A, PLLP, GRID1, FAM181B, PPP2R2C, PTPRZ1, RAB40B, OMG, IGIP, FEZ1, C18orf32, PAQR8, STMN4, TPPP, IL1RAPL1,
LGI3, HIPK2, WDFY3-AS2, PHLPP1, LINC01877, GPM6B, GET1, NACAD, DYNC1LI2, GPR27, QTMAN, LINC01299, PLPPR1, TBC1D12, NTM-AS1, DAAM2, NKAIN2, MAP7, LINC03122, GPRC5B, GPR62, KCNH8, MARCKSL1, PHACTR3, HAPLN2,
TTLL7, KLHL32, TYMSOS, NDP, TMEM235, SHTN1, PTP4A2, MIR9-2HG, HDAC11, PTPN11, ACBD5, TMEM144, SLC48A1, RAP2A, TSR2, C12orf76, C10orf90, USP46, PRR18, QDPR, IGSF11, SLC44A1, GRM3, CPB2-AS1, PCYT1B,
POU3F3, SH3GL3, LHFPL3, ASIC1, LINC00320, FMNL2, SLCO1A2, LINC00486, PSRC1, PHYHIPL, PACC1, PPP2R2B, ATG4C, LIX1, CACNG7, LINC01630, DIP2B, ADAP1, SLC6A1, MVB12B, TMC7, QKI, KIF5B, PDE6B, ANKS1B,
TULP4, KCNJ10, ANKRD40, MFAP3L, OLIG2, TMEFF1, LINC01102, ANO4, PACS2, CADM4, ANKIB1, GNAO1, TP53INP2, TMTC4, WASF3, TTYH1, ARHGAP21, KCNMB4, COLGALT2, TSC22D4, BDNF-AS, TRIM41, ENOPH1, TCFL5, PAIP2B,
MAP6D1, ROM1, SAP18, GDF1, GOLGA7, METRN, BCAN, SPAG16, GPR37, TMEFF2, PAQR6, TRAM1L1, MOBP, PTPRD, MTURN, GPR85, GPR37L1, POU3F2, RNF141, NKX6-2, GAB2, FRMD5, DLG1, UGT8, HEPACAM,
PEA15, NKX2-2, MIR9-1HG, TMEM278, NDRG2, DPYSL2, PMP2, BCAS1, SKA2, NIPAL3, LINC00641, MEGF10, AMER2, NPAS3, HMX1, CTNND2, C22orf46P, RFTN2, FGF1, ERMN, PLP1, LANCL1, CORO2B, CNTNAP4, PKP4
